# positive regulation of cellular response to macrophage colony-stimulating factor stimulus

Organism: Homo sapiens
Source: Gene Ontology annotations
Aspect: biological process
Evidence codes: IDA direct assay

Any process that activates or increases the frequency, rate or extent of cellular response to macrophage colony-stimulating factor stimulus.

Genes annotated directly (2):
- TLR2 (toll like receptor 2): involved in, IDA PMID:11672593
- TLR4 (toll like receptor 4): involved in, IDA PMID:11672593

Identifier: GO:1903974
Synonyms: positive regulation of cellular response to M-CSF stimulus; positive regulation of cellular response to macrophage colony-stimulating factor; up regulation of cellular response to M-CSF stimulus; up regulation of cellular response to macrophage colony-stimulating factor; up regulation of cellular response to macrophage colony-stimulating factor stimulus; up-regulation of cellular response to M-CSF stimulus
Parent terms: is a positive regulation of response to macrophage colony-stimulating factor; is a regulation of cellular response to macrophage colony-stimulating factor stimulus
Regulates: positively regulates cellular response to macrophage colony-stimulating factor stimulus
